# IVABRADINE

Organism: Homo sapiens
Source: DGIdb

Targets (5):
- CYP3A4 (cytochrome P450 family 3 subfamily A member 4): PharmGKB
- MALAT1 (metastasis associated lung adenocarcinoma transcript 1): TTD
- HCN3 (hyperpolarization activated cyclic nucleotide gated potassium channel 3): blocker; GuideToPharmacology
- HCN1 (hyperpolarization activated cyclic nucleotide gated potassium channel 1): blocker; GuideToPharmacology
- HCN4 (hyperpolarization activated cyclic nucleotide gated potassium channel 4): blocker; ChEMBL, GuideToPharmacology
